Mustela lutreola: curated Gene Ontology annotations
Source: UniProt-GOA
Evidence codes: ISS sequence or structural similarity

mitochondrial inner membrane (cellular component, GO:0005743)
- MT-CYB (Cytochrome b): located in, ISS
